polar body nucleus
Drosophila melanogaster, Alliance of Genome Resources curated wild-type expression

Haploid nucleus formed by the two meiotic divisions following oocyte ovulation. There are 3 polar body nuclei, located in a single file roughly perpendicular to the dorsal surface and to the long axis of the embryo. The fourth, and most inner of the haploid nuclei, forms the female pronucleus. The polar body nuclei are surrounded by yolk-free cytoplasm.

Identifier: FBbt:00000051
Parent terms: is a pronucleus

Genes expressed here (1):
- fs(1)Ya (female sterile (1) Young arrest): (embryonic stage, immunohistochemistry) PMID:8174776
